Organism: Mus musculus
Source: UniBind robust binding sites (part 1 of 4)
Method: ChIP-seq peaks with a well-placed motif match, within 1000 bases of a transcription start site; from most of the collection's experiments

Genes with a site, most supported first (9419):
Cox5b, Hibch, Coq10b, ENSMUSG00000103030, Maip1, Tyw5, Xrcc5, Trip12, Fbxo36, Zranb3, Timm17a, Ndufs2, Ppox, Pigm, Tfb2m, Cnst, Hnrnph3, Pbld2, Atp5f1d, Adamtsl5, Gadd45b, Fzr1, Gm19989, Nr2c1, Btg1,
Pa2g4, Rnf185, 8430429K09Rik, Ogdh, Tbrg4, Vdac1, Mir22hg, Gosr1, Slfn5, Pex12, Mrm1, Rara, Ifi35, Ddx5, Nfkbia, Gmnn, E2f3, Gm34466, Gadd45g, Caml, Zfp273, Fastkd3, Mtrr, Atg10, Chchd1,
ENSMUSG00000097577, Gmfb, Serp2, Otulin, Osr2, ENSMUSG00000093394, Parl, Etv5, Slc49a4, Hspbap1, Ifnar2, Mpc1, Zfp960, 6330415G19Rik, Cenpq, Mmut, Alkbh7, Wdr36, Tcf4, Gm17943, Gm20544, Lpxn, ENSMUSG00000118047, Pum3, 4833407H14Rik,
Ralgds, Dync2i2, Crat, Ptpa, Uck1, Zbtb43, Dtd1, Phf20, Slc9a8, Cyp24a1, Pfdn4, Dnajc5, Ca13, Ttc14, 5031434O11Rik, Gm38200, Exosc8, Alg5, Hcn3, Prune1, H4c14, Gm38227, Phgdh, Camk2d, Eif4e,
Mir1956, ENSMUSG00000084343, Cpne3, Slc25a51, Cdkn2b, Pars2, Tmem53, Armh1, Zfp691, Otud3, Nadk, Clock, Gm7467, Coro1c, Drc10, Tpcn1, Gtf2i, Abhd11, Nsun5, Fis1, Pdgfa, Snx8, Polr1a, Ptcd3, ENSMUSG00000108371,
Hnrnpf, Gm43863, Zfp146, Gm5113, Zfp719, Neu3, Relt, ENSMUSG00000108359, Sh2b1, Zfp629, Prss36, Ate1, Eef1akmt2, Ndufb7, Tecr, Ap1g1, Zfp1, Fbxo31, ENSMUSG00000110498, Tmed1, Cox5a, Spg21, Zfp609, Rnf111, Cdc50a,
4930429F24Rik, Cyb5r4, Gm26797, Wdr45, Gm45208, Ocrl, Rpl10, Yipf6, Rgs20, ENSMUSG00000102766, Sdhaf4, ENSMUSG00000102495, Wdr75, Cflar, Als2, Eef1b2, Ndufs1, ENSMUSG00000098850, Fzd5, Plekhm3, Rpe, Acadl, Bard1, ENSMUSG00000093843, Wdfy1,
ENSMUSG00000104497, Gpr55, Ift54, Hdlbp, Stk25, Ddx18, R3hdm1, Mdm4, Gm29257, Ppp1r15b, Gm26616, Gm37470, Tpr, Odr4, Scyl3, Atf6, Tagln2, Fh1, Cox20, ENSMUSG00000086350, Drc8, Ahctf1, Parp1, Srp9, Rab3gap2,
Eprs1, ENSMUSG00000097261, Atf3, D730003I15Rik, Pacc1, ENSMUSG00000094131, Gm32250, Rmnd1, Dcph1, Tnfaip3, Vnn3, Taar9, Med23, Snx3, Mtres1, Atg5, Ranbp2, Ddit4, Ado, Rrp1, Med16, ENSMUSG00000095023, Sbno2, Mbd3, ENSMUSG00000104429,
Timm13, Hmg20b, Txnrd1, Gm38560, ENSMUSG00000112326, Tmcc3, Glipr1, Rab3ip, ENSMUSG00000112627, Xpot, B4galnt1, Ddit3, ENSMUSG00000092384, LOC139637967, Mars1, ENSMUSG00000086499, Lif, Kremen1, Aftph, Pnpt1, Ccnjl, Rack1, N4bp3, D930048N14Rik, Jade2,
Hspa4, 2010001A14Rik, Stx8, Cfap52, Wrap53, Trp53, C1qbp, Tsr1, Nme1, Nme1-nme2, B230206L02Rik, Gngt2, ENSMUSG00000085578, 4833417C18Rik, Cisd3, Psmb3, Dnajc7, Mlx, Rdm1, ENSMUSG00000065767, ENSMUSG00000065251, Slc25a39, Hexim2, Ace, Dcaf7,
Smarcd2, Cep95, Tsen54, Caskin2, Sphk1, Snhg20, ENSMUSG00000088529, Mir6516, Tha1, Foxk2, Metrnl, Dnmt3a, Gm49326, ENSMUSG00000064663, ENSMUSG00000064489, Sec23a, Mis18bp1, Jkamp, L3hypdh, Synj2bp, Med6, Acot4, ENSMUSG00000113475, Ptgr2, Entpd5,
Ylpm1, Zc3h14, Dglucy, Tecpr2, Cinp, Atp5mj, Slc17a4, Wrnip1, Serpinb6a, 1110046J04Rik, 4930447K03Rik, Rreb1, Pak1ip1, A730081D07Rik, Tmem14c, Nol7, 5033430I15Rik, Atxn1, Kif13a, Cenpp, Nol8, Sptlc1, Hnrnpa0, Fancc, Gm17039,
Gm28044, Zfp953, Ndufs6, Mrpl36, Erap1, Arrdc3, ENSMUSG00000089827, ENSMUSG00000114554, Ssbp2, Il6st, Mrps30, ENSMUSG00000097411, Gm48163, Anxa11, Ankrd28, Mapk8, Gm49024, Ghitm, Psmc6, Gm18811, Ngdn, Rabggta, Cideb, Fgf9, Nup58,
Sorbs3, Itm2b, Med4, Gpalpp1, Nufip1, Tm9sf2, ENSMUSG00000085615, ENSMUSG00000087221, Golph3, 1810049J17Rik, Myo10, Retreg1, Gm49077, Gsdmd, Zftraf1, Gga1, Pla2g6, Apobec3, Aco2, Phf5a, 5031439G07Rik, Mirlet7c-2, Ttc38, ENSMUSG00000089680, Ppp6r2,
Twf1, Pfkm, Senp1, ENSMUSG00000097150, Lmbr1l, Cela1, Zfp263, Trap1, Dnaja3, Rrn3, Tango2, Comt, Txnrd2, Hira, Mrpl40, Lpp, Gm26569, Lsg1, Acap2, ENSMUSG00000116946, Snx4, Fam162a, Mix23, Arhgap31, Rpl24,
Gm28037, Paxbp1, 4931406G06Rik, Mrps6, Slc5a3, Gm49711, Rcan1, 1600002D24Rik, Brwd1, ENSMUSG00000117289, Gm21926, Scaf8, Gm5165, Gm6712, Traf7, Snord60, Rab26os, Lemd2, Gm36199, ENSMUSG00000117575, Zfp563, Angptl4, H2-K1, Rnf5, Neu1,
Hspa1l, Hspa1a, H2-D1, 2310061I04Rik, Gm16279, Aars2, Mrps10, Gm20540, Safb2, Safb, Gtf2f1, ENSMUSG00000109739, Washc1, Ypel5, 4833418N02Rik, Gm50040, Crem, Zfp438, Mpp7, Rock1, ENSMUSG00000117573, Mapre2, Ino80c, Mocos, Mir6361,
Epb41l4a, Hspa9, Ndfip1, Dtwd2, Gm16283, Gramd2b, Smim3, Ndst1, Rps14, Atp5f1a, Haus1, Zfp236, Gm10524, Cndp2, Lrp5, ENSMUSG00000117739, Chka, Ndufv1, Efemp2, Mus81, ENSMUSG00000117966, Esrra, Ubxn1, Eml3, Rom1,
Fth1, Fen1, Tmem258, Ddb1, Tkfc, Mrpl16, Zfp91, Gm44505, 1110059E24Rik, Abhd17b, Smc5, Ptar1, Gm9895, Uhrf2, Pten, A330032B11Rik, Exoc6, 4933411K16Rik, R3hcc1l, Got1, Slc25a28, BC037704, Cpn1, Pprc1, Gbf1,
Slk, Xpnpep1, Shoc2, Bbip1, ENSMUSG00000099746, Grk5, Csf2ra, Stam, Stamos, Psd4, Tubb4b, Man1b1, Brd3, Gfi1b, Tbc1d13, Spout1, Nr6a1, Rbm43, Wdsub1, Nostrin, Gorasp2, Gm26558, Slc35c1, Alkbh3os1, ENSMUSG00000076234,
Gm13875, Zfp770, Bmf, Usp8, Morrbid, Stk35, Ap5s1, Gpcpd1, ENSMUSG00000086450, Snrpb2, Snx5, Mgme1, Zfp133-ps, Srxn1, Tpx2, Cbfa2t2, Gss, ENSMUSG00000085010, Samhd1, Src, Sys1, Gm14302, Gm20458, ENSMUSG00000092849, Rtf2,
LOC118568483, Atp5f1e, Prelid3b, Gm14403, Slco4a1, Rtel1, Rbis, Skil, Ndufb5, Mrpl47, Commd2, Serp1, Eif2a, Tiparp, 4931440P22Rik, Mir8120, Lekr1, Glt28d2, Gm37240, ENSMUSG00000106508, Rps3a1, Gm37933, 1700113A16Rik, Lamtor2, Flad1,
Cks1b, Shc1, Selenbp1, Pip5k1a, Mrps21, C920021L13Rik, Otud7b, H2bc21, H2ac20, ENSMUSG00000106431, Polr3c, Rnf115, Wdr77, Atp5pb, Gm42890, Dram2, Cept1, Vav3, Gm29736, Mettl14, Gm43010, Ap1ar, Gm43653, Cisd2, Ppp3ca,
Pdlim5, Adgrl2, Gm43573, Gipc2, ENSMUSG00000097293, Rabggtb, ENSMUSG00000065463, Gm43400, Srsf11, Lrrc40, Gm43362, Pip4p2, Decr1, Ndufaf4, Ndufb6, Dcaf12, Stoml2, Tesk1, Trmo, Klf4, Elp1, Abitram, Ecpas, Ptbp3, ENSMUSG00000046145,
Hdhd3, Tmem268, Plin2, Hook1, 9530080O11Rik, Pde4b, Nrdc, Eps15, Cmpk1, Mast2, Urod, Ebna1bp2, Cfap57, Foxj3, Frg2f1, Exo5, Pabpc4, Gale, ENSMUSG00000066178, ENSMUSG00000101493, Micos10, Szrd1, ENSMUSG00000048406, Fblim1, Dnajc16,
Casp9, 4930455G09Rik, Mfn2, Icmt, Fndc10, Ube2j2, Pex1, Rbm48, Krit1, Fzd1, Slc4a2, Prkag2os1, 1700096K18Rik, Gm26608, Zfp513, Letm1, Tbc1d14, Rbpj, Rbm47, Cox18, Naaa, Mrpl1, Hnrnpd, Hpse, ENSMUSG00000106438,
Atp5me, ENSMUSG00000118523, Idua, Pus1, Alkbh2, Tchp, 2210016L21Rik, Coq5, Ubc, Gm10382, Chchd2, Mettl27, Baz1b, Zkscan1, Cox19, ENSMUSG00000087647, Uspl1, Mm2pr, Rnps1-ps, Mios, Lsm8, ENSMUSG00000106874, Fam3c, Calu, Klhdc10,
Akr1b7, Nup205, Casp2, Repin1, Gm44965, Malsu1, Osbpl3, Inmt, Pyurf, Immt, Gm44771, Tex261, Nat8f5, Nat8f6, Dusp11, 4930553P18Rik, 1600020E01Rik, Abtb1, Gm15612, Ccdc174, Gm44712, Rbsn, Tada3, Arpc4, Vhl,
Gm43912, Hrh1, Tamm41, Gm15856, Gm5112, Lpcat3, Zfp384, 9330179D12Rik, Tulp3, Gm26770, Gprc5a, Gm36582, Emp1, Gm31108, Etfrf1, Dnai7, Ccdc91, ENSMUSG00000072660, Myadm, Rpl28, Zfp28, Zfp551, Dmpk, Bckdha, Exosc5,
Egln2, Gmfg, Cox7a1, Usf2, ENSMUSG00000097750, Cd37, Plekha4, Ppp1r15a, Tmem86a, Gm45474, Gas2, Gm44950, Pde8a, Mesd, Gm49493, Gm22177, Gm44861, Gm45220, Plekhb1, Inppl1, Rnf141, Usp47, Rexo5, Eri2, Ndufab1,
Spns1, Aldoa, Cd2bp2, Zfp768, Pycard, Gm45205, Gm44647, 9430038I01Rik, Fadd, Xab2, Pet100, Rab20, ENSMUSG00000096957, Mcph1, Gm10060, Nsd3, Eif4ebp1, Prag1, Ufsp2, Cfap96, Acsl1, Hmgb2, Nat2, Zfp963, Tssk6,
Pgpep1, Lsm4, Jund, ENSMUSG00000080058, Pik3r2, ENSMUSG00000100691, Calr3, 1700030K09Rik, Cherp, Tmem38a, Smim7, Tom1, Gm45822, Nr3c2, Mmaa, ENSMUSG00000097174, Il15, Gadd45gip1, Gpt2, Cyld, Gm45640, Ces1e, Nup93, Gins3, Pdp2,
Dpep2, Sntb2, Ist1, St3gal2, Taf1c, Zdhhc7, A130014A01Rik, Cox4i1, Emc8, Gm27021, Aprt, Ankrd11, 2810013P06Rik, Def8, Abcb10, Egln1, Irf2bp2, Itgb1, Vstm5, Bkgd, Slc37a2, Gm48081, Nlrx1, Pml, Bbs4,
Arih1, Pdcd7, Mindy2, Eef1a1, Ibtk, Plod2, B430319G15Rik, Rassf1, Apeh, Tmppe, Tgfbr2, Azi2, Oxsr1, Limd1, Ppp2r3d, Usp9x, Pabir2, Htatsf1, Fam50a, Ikbkg, Pdha1, Eif2s3y, ENSMUSG00000097797, ENSMUSG00000103067, Gm37569,
Tram1, Gm28095, Ptp4a1, Plekhb2, Neurl3, Cnnm4, Inpp4a, ENSMUSG00000102231, Unc50, Coa5, Eif5b, Txndc9, Mir6349, Gm23722, 1700066B17Rik, Gm37623, Gm37915, Nck2, Uxs1, Tpp2, Spats2l, Gm20257, Casp8, Trak2, Tmem237,
ENSMUSG00000097573, Gm28845, Gm25832, Fn1, Apol7d, Cnot9, Usp37, Cfap65, Ihh, Zfand2b, Dnpep, Agfg1, ENSMUSG00000093782, ENSMUSG00000113880, Ccl20, Itm2c, Psmd1, Alpi, Usp40, Ugt1a6a, Arl4c, Cops8, Rab17, Ube2f, Hes6,
Gm28381, Dusp28, Septin2, Sept2, Gm28536, D2hgdh, Macir, Phlpp1, Gm20753, Bcl2, Nifk, Clasp1, Rnu4atac, ENSMUSG00000107722, Ralb, Gm27184, Tmem185b, Dbi, 3110009E18Rik, Insig2, Gm37174, Gm38248, Dars1, Yod1, Pm20d1,
Nucks1, F730311O21Rik, Gm28040, Golt1a, Kiss1, Etnk2, Snrpe, Prelp, Rabif, Lgr6, ENSMUSG00000087721, Nr5a2, Ivns1abp, ENSMUSG00000100954, Ncf2, Rnasel, Glul, Teddm2, Mir8114, Gm29282, Tor1aip1, Tor1aip2, Sec16b, Zbtb37, Gas5,
Gm26224, Gm22357, Gm22489, Fmo2, Kifap3, Slc19a2, Gm36945, Mpc2, Dcaf6, Pou2f1, Gm26665, Tada1, ENSMUSG00000053925, Gm10522, Ufc1, Ncstn, Copa, Igsf9, ENSMUSG00000104351, Gm26801, Cdc42bpa, Psen2, Gm31728, Acbd3, Gm37542,
Tlr5, Mia3, Mtarc1, C130074G19Rik, Spata17, Gpatch2, Flvcr1, ENSMUSG00000097845, Spata45, Tatdn3, Nsl1, Ints7, Dtl, Slc30a1, Rcor3, Gm10516, Gm37055, Irf6, Gm37650, Gm38036, A330023F24Rik, Gm16897, Mtrf1l, Gm48614, Fbxo30,
ENSMUSG00000097007, Ltv1, Phactr2, Aig1, Adgrg6, ENSMUSG00000111888, Cited2, Abracl, Ccdc28a, ENSMUSG00000096977, ENSMUSG00000110938, Bclaf1, ENSMUSG00000069713, Hbs1l, Sgk1, Gm40614, Mfsd4b3-ps, Gm18671, Zbtb24, Smpd2, Ppil6, Cd164, Afg1l, Man1a, Gm16998,
Serinc1, Smpdl3a, ENSMUSG00000071280, Hk1, Slc25a16, ENSMUSG00000088674, Ctnna3, 1110002J07Rik, Gm26576, Ddt, ENSMUSG00000112773, Pdxk, Hacl2, Gm47015, Arid3a, Gpx4, Stk11, Midn, Dazap1, Mex3d, Mknk2, Dot1l, Sf3a2, Plekhj1, Tmprss9,
Tektip1, Tle6, Uqcc6, 1810014B01Rik, Bltp3b, Slc25a3, Nedd1, Mir1931, 2310039L15Rik, Socs2, 5730420D15Rik, Atp2b1, Ccdc59, Mettl25, Zdhhc17, Gm48851, Bbs10, Phlda1, Gm28592, Cnot2, Gm31593, Lrrc10, Rap1b, Gm4065, Cand1,
Helb, Lemd3, Ppm1h, Mir8104, Usp15, ENSMUSG00000099088, Gm4129, ENSMUSG00000098057, Rdh16f2, Naca, Smarcc2, Mir8105, Dnajc14, Bloc1s1, Limk2, Selenom, Gal3st1, Mtfp1, Znrf3, Gm11401, Zmiz2, Cobl, Rab1a, Ehbp1, B3gnt2,
Commd1, Vrk2, ENSMUSG00000068314, Acyp2, ENSMUSG00000085772, Pank3, Mir103-1, ENSMUSG00000080749, Mat2b, Nudcd2, Hmmr, Rnf145, Trim7, Gm16170, Irgm1, Ifi47, ENSMUSG00000082116, Zfp62, Maml1, Hnrnph1, Clk4, Msantd5l, Col23a1, Hnrnpab, Sec24a,
9530068E07Rik, Carinh, ENSMUSG00000081098, Csf2, Rapgef6, Hint1, Gm2a, Slc36a1, Atox1, Gm12252, H2bc27, Iba57, Guk1, Zkscan17, 4933439C10Rik, Tom1l2, Drc3, Tmem11, Usp22, Slc47a1, Gm45605, Akap10, Gm12949, Lrrc75a, Mmgt2,
ENSMUSG00000086674, Trim16, Pmp22, Tmem220, Usp43, Per1, Kcnab3, Chrnb1, Kctd11, Cldn7, Acadvl, Tm4sf5, Pld2, ENSMUSG00000072768, Pfn1, Dhx33, ENSMUSG00000089224, ENSMUSG00000105756, Haspin, Ctns, Shpk, Cluh, Prpf8, Rilp, Pitpna,
Vps53, Abr, ENSMUSG00000087398, Myo18a, Nek8, Tlcd1, Bltp2, Rskr, ENSMUSG00000085115, ENSMUSG00000084969, Myo1d, Rpl9-ps1, Rnft1, Cltc, ENSMUSG00000096205, Mtmr4, ENSMUSG00000085972, Trim25, Tom1l1, Ankrd40, Rsad1, Chad, Lrrc59, Osbpl7, Gm11574,
Mllt6, Cwc25, Fbxo47, Gm11630, Nr1d1, Klhl11, Nkiras2, Gm11618, ENSMUSG00000064702, Nags, ENSMUSG00000087339, Tmem101, G6pc3, Hdac5, Mir8101, Plekhm1, Gosr2, C130046K22Rik, Cyb561, Gm9910, Taco1, ENSMUSG00000085255, Snord104, Gm22711, ENSMUSG00000105884,
Gm11714, Gna13, Gm11696, Amz2, Arsg, Fdxr, Mir3968, Slc25a19, Rnf157, Snhg16, Jmjd6, Mettl23, Septin9, Tmc6, Gm11724, Usp36, Cant1, Card14, Endov, A930037H05Rik, Slc38a10, ENSMUSG00000085636, Mrpl12, Npb, Pcyt2,
Mafg, Aspscr1, Rab10os, Sf3b6, Wdcp, Atad2b, Hs1bp3, Slc7a15, Gm36495, Rock2, Asap2, Rrm2, Kidins220, ENSMUSG00000113774, Id2, Rsad2, Adi1, Acp1, Fam110c, Slc26a3, Cdhr3, Snx13, Gm48369, Ifrd1, Dock4,
Zfp277, Immp2l, Dnajb9, Mir5627, Pnpla8, Gm47096, Gm6218, Eapp, Gm22973, Pnn, Mia2, Gm24066, Dnaaf2, 9330151L19Rik, Pole2, Gm47545, Arid4a, 3110056K07Rik, Ppm1a, Syne2, Fntb, Churc1, Pals1, Atp6v1d, Eif2s1,
Pigh, 9230116L04Rik, Gm30025, Cox16, S2bpcox16, Gm17191, ENSMUSG00000091947, Map3k9, Papln, Acot6, Zfp410, Gm47484, Eif2b2, Fos, Jdp2, Gm47863, Ttll5, Erg28, Irf2bpl, Ahsa1, Vipas39, ENSMUSG00000106561, Sptlc2, Gm48873, Adck1,
Gm5655, Gtf2a1, Gm47132, Psmc1, Trip11, ENSMUSG00000093579, Atxn3, Gm25203, Golga5, Ifi27, Syne3, Ccdc85c, Gm3379, Ankrd9, Eif5, Ckb, Zfyve21, Xrcc3, 5033406O09Rik, Cep170b, Btbd6, Zfp386, Rapgef5, ENSMUSG00000114091, Akr1c14,
Chrm3, Lgals8, Gm30239, Cdk13, Elmo1, Zscan12, Zkscan3, Zscan26, H2ac14-ps, ENSMUSG00000105238, H2bc14, H4c9, ENSMUSG00000113440, H1f4, H2bc4, H2ac6, ENSMUSG00000104997, Acot13, Tdp2, Mboat1, Foxc1, Gmds, ENSMUSG00000113965, Psmg4, Fam50b,
1700011B04Rik, Bloc1s5, Gm47400, Tmem170b, Adtrp, Ranbp9, Jarid2, Gm47460, Nhlrc1, Tpmt, Kdm1b, Zfp169, ENSMUSG00000053181, Secisbp2, Syk, 4833439L19Rik, Tspan17, Uimc1, B230219D22Rik, Macroh2a1, Ubqln1, Fbp1, ENSMUSG00000113257, ENSMUSG00000102282, Ercc6l2,
Zfp367, Gm47513, Slc71a2, ENSMUSG00000110393, Uqcrb, Ramacl, Zfp493, Adamts16, Slc12a7, Pdcd6, Sdha, Ccdc127, Gm48234, Adgrv1, Cetn3, ENSMUSG00000097793, Tmem161b, A230107N01Rik, Cox7c, Mtx3, Tent2, Lhfpl2, Tnpo1, Bdp1, Naip2,
ENSMUSG00000051723, Mast4, Trappc13, Trim23, Shld3, Ppwd1, Cenpk, Gm48684, Gm31452, Smim15, Ankrd55, Snx18, Itga1, Gm49395, Hcn1, Paip1, Gm48265, ENSMUSG00000072723, Gm26661, Gm8416, Atxn7, Thoc7, Slc4a7, Rarb, Gm48162,
Thrb, Nr1d2, Rpl15, Nkiras1, Mrps16, Synpo2l, Sec24c, Ndst2, Vdac2, Comtd1, A430057M04Rik, Dennd6a, Actr8, Dcp1a, ENSMUSG00000114553, Eaf1, Mettl6, Hacl1, Btd, Gm49387, Dph3, Oxnad1, Gm23946, Tspan14, Ero1a,
Lgals3, Tmem260, Ttc5, Pip4p1, Tox4, Rab2b, Sall2, Oxa1l, Lrp10, ENSMUSG00000115767, Bcl2l2, Gm20521, Gm23596, Dcaf11, ENSMUSG00000053588, Emc9, Gmpr2, Nedd8, Dhrs1, Nop9, Zmym2, Cryl1, Ebpl, ENSMUSG00000102151, Chrna2,
Chmp7, ENSMUSG00000106195, Slc39a14, Polr3d, Mir320, Epsti1, Akap11, Wbp4, Elf1, Bora, Mzt1, Pibf1, Dis3, Commd6, Uchl3, Cln5, Ubac2, ENSMUSG00000102112, Clybl, Tmtc4, Ghr, Rimoc1, Gm2093, Oxct1, Gm20957,
Nipbl, Brix1, Rad1, Amacr, Tars1, Gm49276, Gm38341, Marchf6, Cct5, Zfp706, Gm26766, Grhl2, Gm16136, Eny2, Nudcd1, Med30, Has2os, Zhx1, Gm29394, Atad2, Ntaq1, ENSMUSG00000098308, Asap1, Ptk2, Gm49066,
ENSMUSG00000100880, Naprt, Adck5, Cpsf1, Slc39a4, C030006K11Rik, Zfp647, Gm49410, Myh9, Eif3d, Cimip4, Gm49481, Ankrd54, Rpl3, ENSMUSG00000105167, Mief1, A430088P11Rik, Ep300, ENSMUSG00000103520, Xrcc6, Desi1, Gm49419, Cyb5r3, Gm49463, ENSMUSG00000075511,
Pacsin2, Tspo, Gm49539, Ppara, Tbc1d22a, Pim3, Tubgcp6, Dennd6b, Adamts20, Ccnt1, ENSMUSG00000091050, Gm49437, ENSMUSG00000116506, Dnajc22, Gm16537, Letmd1, ENSMUSG00000097827, Tfcp2, 1110013H19Rik, Dazap2, ENSMUSG00000097093, Fignl2, Atg101, Tns2, Zfp740,
Sp1, Gm24128, Hnrnpa1, Itga5, Hmox2, Gm15835, Ubald1, Mgrn1, Glyr1, Ubn1, Sec14l5, Usp7, Hapstr1, Socs1, Gm26822, Gspt1, Mir1945, Mpv17l, Yars2, Hic2, Gm49573, Med15, Ranbp1, Trmt2a, Cdc45,
Ufd1, Klhl24, Abcf3, Gm15760, Eif4g1, Ehhadh, Map3k13, Tmem41a, Gm31583, Gm4521, ENSMUSG00000116570, Bdh1, Gm15743, Senp5, ENSMUSG00000116714, Tnk2, Iqcg, Rpl35a, Osbpl11, Zfp148, 1700007L15Rik, Gm15657, Wdr5b, Gm49662, Hgd,
Cox17, ENSMUSG00000095464, 4932412D23Rik, Ccdc191, Qtrt2, Gramd1c, ENSMUSG00000093912, Gm15638, Gm5485, Cblb, Alcam, Nfkbiz, Pcnp, Trmt10c, Filip1l, Nsun3, Hspa13, Nrip1, Atp5pf, Usp16, ENSMUSG00000055972, Gm49704, Scaf4, Eva1c, Itsn1,
Cryzl1, Runx1, ENSMUSG00000116846, Cbr3, Vps26c, Bace2, ENSMUSG00000088269, B230307C23Rik, ENSMUSG00000097874, Gm16569, Synj2, Serac1, Gtf2h5, Unc93a2, Agpat4, Sod2, Unc93a, Chd1, BC002059, Gm49761, Ppp2r1a, Zfp948, Tnfrsf12a, Amdhd2, Eci1,
Nherf2, Hagh, Fahd1, Stub1, Mettl26, Wfikkn1, Capn15, Rab11fip3, Rgs11, Gm50275, Ergic1, Taf11, BC004004, Ndufv3, Gm50051, Gm50050, Cyp4f14, Cyp4f41-ps, Zfp472, H2-K2, Hsd17b8, H2-Aa, Btnl1, ENSMUSG00000073420, Btnl6,
Btnl7-ps, Pbx2, Ppt2, Gm20460, Snord52, Hspa1b, H2-Q1, H2-Q2, H2-Q3, H2-Q4, ENSMUSG00000079505, H2-Q7, Ppp1r18, ENSMUSG00000087443, Gnl1, Prr3, H2-T13, 2410017I17Rik, H2-T7, ENSMUSG00000092366, H2-T5, Gm20478, H2-T3, ENSMUSG00000092457, Trim15,
Trim31, Slc35b2, Hsp90ab1, F630040K05Rik, Vegfa, Lrrc73, Abcc10, Usp49, Frs3, Gm21981, Mocs1, Rab5a, Hdgfl2, Ticam1, Uhrf1, Rpl36, Fbxl17, Fer, Man2a1, Vapa, Ndufv2, Rab12, Dlgap1, Tgif1, Gm9320,
Lclat1, Xdh, ENSMUSG00000117187, Gm50034, Strn, Zfp36l2, Lrpprc, Prepl, Camkmt, Mcfd2, Ston1, Mtpap, Arhgap12, Gm7523, Ccny, Abhd3, Gata6os, Gprasp3, Rmc1, Dsc2, ENSMUSG00000086287, Zfp35, Rmp24, Ammecr1l, Wdr33,
Myo7b, Proc, ENSMUSG00000097363, Srp19, Kdm3b, Cd14, Hars1, Hars2, ENSMUSG00000065145, Diaph1, Gnpda1, Rbm27, Gm4013, Gm50086, Tnfaip8, Cep120, Gm50365, Gm50366, ENSMUSG00000118141, Phax, Aldh7a1, Synpo, Csnk1a1, Nedd4l, Afg3l2,
ENSMUSG00000117891, Mims1, Ccdc68, Mex3c, Mapk4, Gm9925, Ctif, Ark2c, Pstpip2, Epg5, Slc66a2, Gm37216, Cndp1, Gm45871, Mrpl21, Ighmbp2, 1810055G02Rik, Gm36608, Tcirg1, Aldh3b1, Unc93b1, Aldh3b2, ENSMUSG00000024869, Nudt8, 4833408A19Rik,
Rad9a, Gm30082, Pcx, Eif1ad, Banf1, Sart1, Gm16538, Slc25a45, Snx15, Arl2, Gm14968, Prdx5, Trmt112, Plcb3, Fkbp2, Cox8a, Slc3a2, Tmem223, Incenp, Patl1, Kank1, D930032P07Rik, Stambpl1, Gm50239, Ifit3,
Ifit3b, Hectd2, Fgfbp3, ENSMUSG00000118335, Plce1, Tbc1d12, Cyp2c29, Lcor, Arhgap19, Pyroxd2, Cutc, Cox15, Ndufb8, Slf2, Sema4g, Mrpl43, Twnk, Lzts2, Armh3, 4930505N22Rik, Ldb1, Slc68a1, Actr1a, Arl3, Sfxn2,
Cyp17a1, Cnnm2, Add3, Mxi1, Smndc1, ENSMUSG00000117768, Zdhhc6, Vti1a, Dclre1a, Nhlrc2, Gm50270, Pnliprp2, Shtn1, Dclre1c, Cdnf, Msantd7, Hspa14, Optn, Camk1d, Pfkfb3, Gm37975, Ankrd16, Fbh1, Vim, Entpd8,
Noxa1, Tmem210, Lcn5, Card9, Notch1, Dipk1b, Mrps2, Med27, Rapgef1, Coq4, Trub2, Zer1, ENSMUSG00000099041, Fubp3, Swi5, Golga2, Slc25a25, St6galnac6, Lrsam1, ENSMUSG00000085742, Cntrl, Mir5128, ENSMUSG00000108210, Psmb7, Golga1,
Kynu, Pkp4, Gm13551, Gm13580, ENSMUSG00000109667, Cers6, Abcb11, Gpr155, ENSMUSG00000087176, Hnrnpa3, Gm24574, Nfe2l2, E030042O20Rik, ENSMUSG00000086813, Zdhhc5, Ube2l6, 4930443O20Rik, Ptprj, Arfgap2, Tspan18, Cd82, 2810002D19Rik, Api5, Fjx1, ENSMUSG00000082512,
Dph6, Gm13972, ENSMUSG00000103562, Dnajc17, Zfyve19, Rhov, Ino80, Mga, Sptbn5, Tmem87a, Ganc, Eif3j1, ENSMUSG00000104603, Bloc1s6, Bloc1s6os, Sema6d, Ap4e1, Snrnp200, 1810024B03Rik, Stard7, ENSMUSG00000103957, Fahd2a, Ttl, ENSMUSG00000087151, Slc20a1,
Gm56350, Idh3b, Ptpra, Mavs, Thbd, Cst9, Apmap, Id1, Mapre1, Ahcy, ENSMUSG00000109877, 2310005A03Rik, Trp53inp2, Acss2, Mmp24os1, Eif6, Gm16098, Ergic3, 6430550D23Rik, Epb41l1, Tti1, Rprd1b, Gm14221, Gm11451, Oser1,
ENSMUSG00000099632, Serinc3, 0610039K10Rik, Zfp335, Zfp335os, Elmo2, Zmynd8, Gm11468, Prex1, Gm11472, B4galt5, Snai1, Ube2v1, Atp9a, Zfp64, ENSMUSG00000087382, Zbp1, Ctsz, Osbpl2, Adrm1, Dido1, Ppdpf, Zgpat, Arfrp1, Tpd52l2,
Il7, Mrps28, Tpd52, Pag1, Slc10a5, Gm38303, Gm38151, ENSMUSG00000082766, Nceh1, Mir3092, Tnik, Rpl22l1, ENSMUSG00000103827, Mynn, Gm38080, Hspa4l, Jade1, ENSMUSG00000103843, Elf2, Gm38160, Gm30074, Rnf13, Tsc22d2, ENSMUSG00000106553, Mbnl1,
Slc33a1, Rsrc1, Golim4, Gm37256, Tmem144, ENSMUSG00000074513, Sh3d19, Lrba, Gpatch4, Gm42814, Ubqln4, Khdc4, Gm43714, Scamp3, Zbtb7b, Gm15417, Crtc2, S100a3, Vps72, Gm4349, Rprd2, Prpf3, Gm26594, ENSMUSG00000097299, ENSMUSG00000097539,
Pdzk1, Cd160, Chd1l, Gm43075, Prkab2, Zfp697, Gm43256, Gm29560, Gm24223, Rhoc, St7l, Capza1, 2010016I18Rik, Gm43071, Rbm15, Ahcyl1, ENSMUSG00000105872, Gm12489, ENSMUSG00000087357, Ampd2, Gm12500, Elapor1, Taf13, Stxbp3, Slc25a24,
Gm19391, Dph5, A930005H10Rik, Snx7, Bcar3, Enpep, Pla2g12a, Mcub, Gm43522, Hadh, Arhgef38, Tet2, Gm42567, Ube2d3, 4930539J05Rik, Manba, Slc39a8, Lamtor3, Gm43689, Gm16559, Kyat3, Gm15540, Pkn2, 9530052C20Rik, Gm43646,
Sh3glb1, Rpf1, Zzz3, Ankrd13c, Rps20, Gm24016, Plag1, Chchd7, Asph, ENSMUSG00000092724, Plekhf2, Gm11844, Ccnc, Pnisr, Coq3, Manea, Map3k7, ENSMUSG00000087049, Rragd, Akirin2, Smim8, Dnaja1, Mir207, Ubap1, Sigmar1,
Ccl27a, Zcchc7, Shb, Pgap4, ENSMUSG00000083735, Slc44a1, Gm12506, D630039A03Rik, Lpar1, Inip, ENSMUSG00000073843, Prpf4, Cdc26, Rgs3, Atp6v1g1, Cdk5rap2, Megf9, Gm11266, Ttc39b, ENSMUSG00000073809, Gm13286, ENSMUSG00000086074, Cdkn2a, Gm12610, Mysm1,
ENSMUSG00000086251, Jun, ENSMUSG00000084624, Gm12708, Nfia, Patj, Atg4c, Prame62, Usp24, Tmem61, Acot11, Cpt2, Cc2d1b, Gm12743, Kti12, Cdkn2c, Atpaf1, Nsun4, Prdx1, Ccdc163, Mmachc, Hpdl, Gm12994, Btbd19, Eri3,
St3gal3, Ptprf, Elovl1, Hivep3, Nfyc, Mycl, Snip1, Mnmip1, Sfpq, Smim12, Bsdc1, Hdac1, Khdrbs1, Pef1, Srsf4, Epb41, Ythdf2, Themis2, Stx12, Gm13033, Fgr, Nr0b2, Crybg2, Pafah2, Rsrp1,
Clic4, Lypla2, Id3, Hnrnpr, Zbtb40, Ece1, Sh2d5, Pink1, ENSMUSG00000098364, Tmco4, Capzb, ENSMUSG00000085395, Hspb7, Agmat, Tmem51, Tmem51os1, Vps13d, Smarca5-ps, Fbxo6, Mtor, Cenps, Rbp7, Pik3cd, Gm16188, Spsb1,
Gpr157, Eno1, Errfi1, Phf13, Lrrc47, Prxl2b, Faap20, 5830444B04Rik, Gm10563, Mib2, Ssu72, Acap3, Pusl1, Mir200a, 9430015G10Rik, Gatad1, Akap9, Cdk14, Dbf4, Slc25a40, Abcb1a, Tmem243, Rsbn1l, A630072M18Rik, Napepld,
Orc5, 6030443J06Rik, 5031425E22Rik, Rint1, Tomm7, Tmub1, ENSMUSG00000105858, Abcf2, Chpf2, Prkag2, 2900005J15Rik, Gm22656, Spata31h-ps1, Gm43611, Hadha, Hadhb, Cenpa, ENSMUSG00000101678, Gtf3c2, Eif2b4, Snx17, Ift172, Rbks, Babam2, Fosl2,
Gm43852, Pisd, ENSMUSG00000093885, Spon2, Tmem129, Tacc3, Gm42965, Nelfa, Sh3bp2, Nop14, Grk4, Hgfac, Acox3, Gm24878, D5Ertd579e, Man2b2, Slc2a9, Gm43020, Gm16015, Gm43184, Gm43183, Lap3, Lcorl, ENSMUSG00000105459, Kcnip4,
Sel1l3, ENSMUSG00000097668, Klf3, Klhl5, Lias, Rpl9, Gm42727, N4bp2, ENSMUSG00000106978, ENSMUSG00000089337, 9130230L23Rik, Slc30a9, Lnx1, Cep135, Ppat, Paics, Rest, Sult1d1, 1700063O14Rik, Thap6, Rchy1, Septin11, Gm43173, Antxr2, Gm42759

Transcription factor: Vdr (vitamin D (1,25-dihydroxyvitamin D3) receptor)
